# chloroplast thylakoid lumen

Organism: Arabidopsis thaliana
Source: Gene Ontology annotations
Aspect: cellular component
Evidence codes: HDA high-throughput direct assay; IBA biological aspect of ancestor; IDA direct assay; IEA electronic annotation; ISS sequence or structural similarity; TAS traceable author statement

The cavity enclosed within the chloroplast thylakoid membrane. An example of this component is found in Arabidopsis thaliana.

Genes annotated directly (52):
- AT1G12250 (Pentapeptide repeat-containing protein): located in, IDA PMID:20049866; IEA
- AT1G20810 (FKBP-like peptidyl-prolyl cis-trans isomerase family protein): located in, HDA PMID:11719511; IEA
- AT1G21500 (uncharacterized protein): located in, IDA PMID:40133586
- AT1G76450 (Photosystem II reaction center PsbP family protein): located in, HDA PMID:11719511; HDA PMID:11826309; IEA
- AT1G77090 (thylakoid lumenal protein (Mog1/PsbP/DUF1795-like photosystem II reaction center PsbP family protein)): located in, HDA PMID:11719511; HDA PMID:11826309; IEA
- AT2G43560 (FKBP-like peptidyl-prolyl cis-trans isomerase family protein): located in, HDA PMID:11719511; IDA PMID:11719511; HDA PMID:11826309; IEA
- AT2G44920 (Tetratricopeptide repeat (TPR)-like superfamily protein): located in, HDA PMID:11719511; IDA PMID:11719511; HDA PMID:11826309; IEA
- AT3G05410 (Photosystem II reaction center PsbP family protein): located in, IDA PMID:34360890
- AT3G09490 (Tetratricopeptide repeat (TPR)-like superfamily protein): located in, ISS PMID:11719511
- AT3G10060 (FKBP-like peptidyl-prolyl cis-trans isomerase family protein): located in, HDA PMID:11826309; IEA
- AT3G15520 (Cyclophilin-like peptidyl-prolyl cis-trans isomerase family protein): is active in, IDA PMID:37144829 | located in, HDA PMID:11719511; IEA
- AT3G60370 (FKBP-like peptidyl-prolyl cis-trans isomerase family protein): located in, HDA PMID:11719511; IEA
- AT3G63540 (thylakoid lumenal protein (Mog1/PsbP/DUF1795-like photosystem II reaction center PsbP family protein)): located in, IDA PMID:34360890; IEA
- AT4G02530 (chloroplast thylakoid lumen protein): is active in, IBA | located in, HDA PMID:11719511; HDA PMID:11826309; IDA PMID:28874535; IEA
- AT4G17740 (Peptidase S41 family protein): located in, HDA PMID:11719511; IEA
- AT4G19830 (FKBP-like peptidyl-prolyl cis-trans isomerase family protein): located in, IDA PMID:34360890; IEA
- AT4G24930 (thylakoid lumenal 17.9 kDa protein, chloroplast): located in, HDA PMID:11719511; HDA PMID:11826309; IEA
- AT5G13410 (FKBP-like peptidyl-prolyl cis-trans isomerase family protein): located in, HDA PMID:11719511; IEA
- AT5G46390 (Peptidase S41 family protein): located in, HDA PMID:11719511; IEA
- AT5G52970 (thylakoid lumen 15.0 kDa protein): located in, HDA PMID:11719511; HDA PMID:11826309; IEA
- AT5G53490 (Tetratricopeptide repeat (TPR)-like superfamily protein): located in, HDA PMID:11719511; IEA
- CYP38 (cyclophilin 38): located in, HDA PMID:11719511; HDA PMID:11826309; IEA
- DEG1 (DegP protease 1): located in, HDA PMID:11719511; HDA PMID:11826309
- DEG5 (DEGP protease 5): is active in, IBA | located in, HDA PMID:11719511; HDA PMID:11826309; IDA PMID:17449806; IEA
- DEG8 (Trypsin family protein with PDZ domain-containing protein): located in, HDA PMID:11719511; IDA PMID:17449806; IEA
- DRT112 (Cupredoxin superfamily protein): located in, HDA PMID:11719511; HDA PMID:11826309
- FKBP13 (FK506-binding protein 13): located in, HDA PMID:11719511; IEA
- HCF136 (photosystem II stability/assembly factor, chloroplast (HCF136)): located in, HDA PMID:11719511; HDA PMID:11826309; IDA PMID:34360890; IEA
- LPA19 (photosystem II 11 kDa protein-like protein): is active in, IBA | located in, IDA PMID:20444695; IEA
- NPQ1 (non-photochemical quenching 1): located in, HDA PMID:11719511
- PAM68 (PAM68-like protein (DUF3464)): located in, IDA PMID:39544483
- PETE1 (plastocyanin 1): located in, HDA PMID:11719511; HDA PMID:11826309
- PnsL1 (PsbP-like protein 2): located in, HDA PMID:11826309
- PnsL2 (PsbQ-like 2): located in, TAS PMID:11719511
- PnsL3 (PsbQ-like 1): located in, HDA PMID:11719511
- PnsL4 (FK506-binding protein 16-2): located in, HDA PMID:11826309; IEA
- Pnsl5 (cyclophilin 20-2): located in, HDA PMID:11719511
- PPD1: located in, HDA PMID:11719511; HDA PMID:11826309; IDA PMID:23221595; IEA
- PPD6 (thylakoid lumenal protein (Mog1/PsbP/DUF1795-like photosystem II reaction center PsbP family protein)): located in, HDA PMID:11719511; HDA PMID:11826309; IEA
- PPL1 (PsbP-like protein 1): located in, HDA PMID:11719511; HDA PMID:11826309; IEA
- PQL3 (PsbQ-like 3): located in, IDA PMID:34360890
- PSAN (photosystem I reaction center subunit PSI-N, chloroplast, putative / PSI-N, putative (PSAN)): located in, HDA PMID:11719511; HDA PMID:11826309
- PSB27 (photosystem II family protein): is active in, IBA | located in, HDA PMID:11826309; IDA PMID:25605904
- PSBO1 (PS II oxygen-evolving complex 1): located in, HDA PMID:11719511; HDA PMID:11826309; IDA PMID:8034593; IDA PMID:8639751
- PSBO2 (photosystem II subunit O-2): located in, HDA PMID:11719511; HDA PMID:11826309
- PSBP-1 (photosystem II subunit P-1): located in, HDA PMID:11826309; IEA
- PSBP-2 (photosystem II subunit P-2): located in, HDA PMID:11719511; TAS PMID:11826309
- PSBQ-2 (photosystem II subunit Q-2): located in, HDA PMID:11719511; HDA PMID:11826309
- PSBQA (photosystem II subunit QA): located in, HDA PMID:11719511; HDA PMID:11826309
- TL29 (ascorbate peroxidase 4): located in, HDA PMID:11719511; HDA PMID:11826309; IDA PMID:19828564; IDA PMID:34360890; 1 more
- TLP18.3 (thylakoid lumen 18.3 kDa protein): located in, HDA PMID:11719511
- YCF37 (homolog of Synechocystis YCF37): located in, IDA PMID:34360890

Genes annotated directly: located in, IEA (14):
AT3G57680, AT1G73655, PRXQ, AT4G23895, PPD5, EDA3, CS26, CHL, AT1G18170, AT2G28605, NDPK3, AT4G26555, AT4G23900, CYTC6A

Identifier: GO:0009543
Parent terms: is a plastid thylakoid lumen; part of chloroplast thylakoid
